# ATP-binding cassette (ABC) transporter complex

Organism: Canis lupus familiaris
Source: Gene Ontology annotations
Aspect: cellular component
Evidence codes: IBA biological aspect of ancestor; IEA electronic annotation

A complex for the transport of metabolites into and out of the cell, typically comprised of four domains; two membrane-associated domains and two ATP-binding domains at the intracellular face of the membrane, that form a central pore through the plasma membrane. Each of the four core domains may be encoded as a separate polypeptide or the domains can be fused in any one of a number of ways into multidomain polypeptides. In Bacteria and Archaebacteria, ABC transporters also include substrate binding proteins to bind substrate external to the cytoplasm and deliver it to the transporter.

Genes annotated directly (1):
- ABCG5 (ATP binding cassette subfamily G member 5): part of, IBA; IEA

Genes annotated directly: part of, IEA (4):
- ABCB10 (ATP binding cassette subfamily B member 10)
- ABCB7 (ATP binding cassette subfamily B member 7)
- ABCG8 (ATP binding cassette subfamily G member 8)
- FECH (ferrochelatase)

Identifier: GO:0043190
Parent terms: is a ATPase dependent transmembrane transport complex; is a plasma membrane protein complex
